MB (Homo sapiens): relations recorded in MSigDB transcription factor motif sets

MB has its expression controlled by ESRRA; MEF2A; MYB; NFE2L1; TCF3.